# Renal cancer

Organism: Homo sapiens
Source: Enrichr library Rare Diseases AutoRIF Gene Lists
Set type: genes associated with a disease
Resource: https://amp.pharm.mssm.edu/geneshot/

Genes (105):
ABCG2, ACE, AFP, AHR, ALK, ANG, ASL, AXL, BAD, BAP1, BAX, BCL2, BCR, BID, BRAF, BRCA1, C3, CASP3, CASP8, CCK, CCND1, CD274, CD34, CD4, CD44,
CDH1, CDKN1A, CDKN2A, CHIA, CIC, CRP, CTLA4, CTNNB1, CXCR4, CYP3A4, DICER1, DROSHA, EFS, EGFR, EPCAM, EPO, ERBB2, EZH2, FH, FLCN, FOXP3, GAN, HIF1A, HMOX1, HP,
ITCH, KIT, KRAS, KY, MARCO, MITF, MKI67, MMP2, MMP9, MSC, MTOR, MYC, NODAL, NPS, OSCAR, PAX8, PBRM1, PCNA, PDCD1, PDGFRB, PIK3CA, PKD1, PKD2, POLE, POR,
PRCC, PTEN, PTGS2, PTH, REN, RET, RHO, SDHB, SETD2, SMAD3, SMARCB1, SRC, SRM, SRMS, STAT3, TERT, TFE3, TFEB, TG, TGFB1, TLE5, TNF, TP53, TRAC, TSC1,
TSC2, VEGFA, VHL, VIP, WT1
